Organism: Homo sapiens
Source: Enrichr library Rummagene transcription factors
Set type: gene sets mined from supplementary tables of open-access papers
Resource: https://rummagene.com/

Genes (21):
- ADAM32 (ADAM metallopeptidase domain 32)
- ADAM9 (ADAM metallopeptidase domain 9)
- ADGRA2 (adhesion G protein-coupled receptor A2)
- ADRB3 (adrenoceptor beta 3)
- ANK1 (ankyrin 1)
- BAG4 (BAG cochaperone 4)
- EIF4EBP1 (eukaryotic translation initiation factor 4E binding protein 1)
- ERLIN2 (ER lipid raft associated 2)
- GINS4 (GINS complex subunit 4)
- GOLGA7 (golgin A7)
- KAT6A (lysine acetyltransferase 6A)
- LETM2 (leucine zipper and EF-hand containing transmembrane protein 2)
- LSM1 (LSM1 homolog, mRNA degradation associated)
- NRG1 (neuregulin 1)
- PLPBP (pyridoxal phosphate binding protein)
- PURG (purine rich element binding protein G)
- RAB11FIP1 (RAB11 family interacting protein 1)
- STAR (steroidogenic acute regulatory protein)
- TACC1 (transforming acidic coiled-coil containing protein 1)
- TM2D2 (TM2 domain containing 2)
- UNC5D (unc-5 netrin receptor D)

Gene list: PMC2742312-1479-7364-3-3-221-S3.PDF-171-PURG PURG
Study: PMC2742312
